periciliary membrane compartment
Caenorhabditis elegans, Gene Ontology annotations

A plasma membrane region adjacent to the base of eukaryotic cilia and flagella that is enriched in endocytosis-associated proteins and vesicles and that appears to regulate ciliary membrane homeostasis.

Identifier: GO:1990075
Synonyms: PCMC
Parent terms: is a plasma membrane region
Aspect: cellular component
Evidence codes: IBA biological aspect of ancestor; IDA direct assay; IEA electronic annotation

Genes annotated directly (12):
- srbc-66 (Serpentine Receptor, class BC (Class B-like)): is active in, IBA | located in, IDA PMID:22342749
- rab-28 (Ras-related protein Rab-28): located in, IDA PMID:27930654
- dyn-1 (Dynamin): located in, IDA PMID:22342749
- rab-5 (small monomeric GTPase): located in, IDA PMID:22342749
- clic-1 (Clathrin light chain): located in, IDA PMID:22342749
- tub-1 (Tubby protein homolog 1): located in, IDA PMID:31259686
- rpi-2 (Protein XRP2): is active in, IBA | located in, IDA PMID:21422230; IDA PMID:27930654; IEA
- osta-1 (Organic solute transporter alpha-like protein 1): located in, IDA PMID:23482491
- odr-10 (Serpentine receptor class r-10): located in, IDA PMID:22342749
- dpy-23 (AP-2 complex subunit mu): located in, IDA PMID:22342749
- srbc-64 (Serpentine Receptor, class BC (Class B-like)): is active in, IBA | located in, IDA (part of ASK) PMID:24646679
- tram-1 (Translocating chain-associated membrane protein): located in, IDA PMID:21422230

Genes annotated directly: is active in, IBA (29):
srbc-48, srbc-49, srbc-50, srbc-51, srbc-54, srbc-55, srbc-56, srbc-57, srbc-58, srbc-59, srbc-60, srbc-61, srbc-62, srbc-63, srbc-65, srbc-67, srbc-68, srbc-70, srbc-71, srbc-75, srbc-76, srbc-77, srbc-78, srbc-79, srbc-81,
srbc-82, srbc-83, srbc-84, Y19D10A.17
